Organism: Homo sapiens
Source: miEAA, miRWalk Pathways mature

microRNAs (90):
- hsa-let-7e-5p
- hsa-miR-222-3p
- hsa-miR-1-3p
- hsa-miR-124-3p
- hsa-miR-31-3p
- hsa-miR-31-5p
- hsa-miR-373-3p
- hsa-miR-142-3p
- hsa-miR-296-3p
- hsa-miR-32-5p
- hsa-miR-346
- hsa-miR-324-3p
- hsa-miR-92b-3p
- hsa-miR-122-5p
- hsa-miR-608
- hsa-miR-324-5p
- hsa-miR-195-5p
- hsa-miR-137-3p
- hsa-miR-29b-3p
- hsa-miR-584-5p
- hsa-miR-128-3p
- hsa-miR-652-3p
- hsa-miR-155-5p
- hsa-miR-30b-5p
- hsa-miR-18a-3p
- hsa-miR-106b-5p
- hsa-miR-93-5p
- hsa-let-7a-5p
- hsa-miR-221-3p
- hsa-miR-320c
- hsa-miR-145-5p
- hsa-miR-27b-3p
- hsa-miR-505-3p
- hsa-miR-877-5p
- hsa-miR-34a-5p
- hsa-miR-103a-3p
- hsa-miR-320a-3p
- hsa-miR-10b-5p
- hsa-miR-425-5p
- hsa-miR-328-3p
- hsa-miR-185-5p
- hsa-miR-375-3p
- hsa-miR-216a-5p
- hsa-miR-100-5p
- hsa-mir-31
- hsa-miR-7-5p
- hsa-miR-26a-5p
- hsa-miR-17-5p
- hsa-miR-877-3p
- hsa-miR-21-5p
- hsa-miR-215-5p
- hsa-miR-1296-5p
- hsa-miR-93-3p
- hsa-miR-101-3p
- hsa-miR-200c-3p
- hsa-miR-615-3p
- hsa-miR-330-3p
- hsa-miR-193b-3p
- hsa-miR-30c-5p
- hsa-miR-23b-3p
- hsa-miR-484
- hsa-miR-98-5p
- hsa-miR-331-3p
- hsa-let-7b-5p
- hsa-miR-138-5p
- hsa-miR-146a-5p
- hsa-miR-335-5p
- hsa-miR-15b-5p
- hsa-miR-99b-3p
- hsa-miR-192-5p
- hsa-miR-18a-5p
- hsa-miR-16-5p
- hsa-miR-30a-5p
- hsa-miR-941
- hsa-miR-182-5p
- hsa-miR-146b-5p
- hsa-miR-425-3p
- hsa-miR-148b-3p
- hsa-miR-126-3p
- hsa-miR-194-5p
- hsa-miR-224-5p
- hsa-miR-29c-3p
- hsa-miR-320b
- hsa-miR-148a-3p
- hsa-miR-133a-3p
- hsa-miR-26b-5p
- hsa-miR-1301-3p
- hsa-miR-766-3p
- hsa-miR-29a-3p
- hsa-miR-92a-3p

microRNA set: WP524 G13 Signaling Pathway
